SNTN
Homo sapiens, miEAA, miRTarBase mature

microRNAs (49):
- hsa-miR-1228-3p
- hsa-miR-1273h-5p
- hsa-miR-1294
- hsa-miR-1304-5p
- hsa-miR-142-3p
- hsa-miR-149-3p
- hsa-miR-1827
- hsa-miR-219b-3p
- hsa-miR-24-3p
- hsa-miR-302f
- hsa-miR-30b-3p
- hsa-miR-30c-1-3p
- hsa-miR-30c-2-3p
- hsa-miR-335-5p
- hsa-miR-342-3p
- hsa-miR-3677-5p
- hsa-miR-3689a-3p
- hsa-miR-3689b-3p
- hsa-miR-3689c
- hsa-miR-377-5p
- hsa-miR-383-3p
- hsa-miR-4284
- hsa-miR-4316
- hsa-miR-4535
- hsa-miR-4722-5p
- hsa-miR-4728-5p
- hsa-miR-4740-3p
- hsa-miR-4768-3p
- hsa-miR-4776-5p
- hsa-miR-5008-5p
- hsa-miR-6073
- hsa-miR-6086
- hsa-miR-6089
- hsa-miR-6765-5p
- hsa-miR-6779-5p
- hsa-miR-6780a-5p
- hsa-miR-6785-5p
- hsa-miR-6788-5p
- hsa-miR-6799-5p
- hsa-miR-6808-5p
- hsa-miR-6883-5p
- hsa-miR-6893-5p
- hsa-miR-7106-5p
- hsa-miR-711
- hsa-miR-758-3p
- hsa-miR-7977
- hsa-miR-887-5p
- hsa-miR-890
- hsa-miR-940
